Organism: Mus musculus (genes given as human orthologs)
Source: Harmonizome
observed phenotypes of transgenic mice collected from mouse phenotyping studies

## keratoconjunctivitis
Genes: CTNNB1, TGFA

## cryptophthalmos
Cryptophthalmos is a condition of total absence of eyelids and the skin of forehead is continuous with that of cheek, in which the eyeball is completely concealed by the skin, which is stretched over the orbital cavity. (Human Phenotype Ontology, HP_0001126)
Genes: FRAS1, FREM1, FREM2

## monodactyly
having only one toe or digit on each extremity (Mammalian Phenotype Ontology, MP_0003800)
Genes: HOXA13

## telangiectases
vascular lesion formed by dilation of a group of small blood vessels (Mammalian Phenotype Ontology, MP_0004175)
Genes: ACVRL1, ENG

## sclera thinning
Genes: FMOD, LUM

## polyhydramnios
A placenta disease that is characterized by an excess of amniotic fluid in the amniotic sac. (Human Disease Ontology, DOID_8488)
Genes: ACAN, PKD1, PKD2

## adenohypophysis peliosis
presence of cyst-like blood-filled lakes or cavities (extravasated erythrocytes not contained in capillaries) within the anterior lobe of the pituitary gland (Mammalian Phenotype Ontology, MP_0013334)
Genes: DRD2

## aniridia
OMIM mapping confirmed by DO. [SN]. (Human Disease Ontology, DOID_12271)
Genes: MAB21L1, PAX6, TFAP2A

## wavy tail
undulations or a sinusoidal shape of the tail (Mammalian Phenotype Ontology, MP_0013179)
Genes: CLEC16A, FGFR3, MKX

## ectopic cartilage
positional abnormality of cartilage (Mammalian Phenotype Ontology, MP_0003869)
Genes: DLX2, DLX5, HBEGF, WNT9A

## persistent cloaca
Developmental anomaly in which the vagina, bladder, and rectum fuse resulting in a common channel. (Human Phenotype Ontology, HP_0012621)
Genes: EFNB2, SALL4

## epidermal spongiosis
intercellular edema within the epidermis (Mammalian Phenotype Ontology, MP_0009795)
Genes: FLG

## variable depigmentation
Genes: ATP7A, CTLA4, EDNRB, KIT, MITF, PAX3

## exostosis
A hyperostosis that involves formation of new bone on the surface of preexisting bone. (Human Disease Ontology, DOID_203)
Genes: ENPP1, EXT2, IDS, MITF, PHEX

## straub tail
condition in which an animal carries its tail in an erect (vertical or nearly vertical) position; often seen upon opioid and other drug treatment (Mammalian Phenotype Ontology, MP_0003382)
Genes: MYO7A, NDUFS4, PSAP

## pneumothorax
Genes: PDGFA

## ectopic pancreas
Genes: HHIP

## kidney microaneurysm
focal dilation of arteriocapillary junctions in the kidney (Mammalian Phenotype Ontology, MP_0010451)
Genes: APOE, LAMC1, NOS3, NOTCH2, PDGFB, PDGFRB

## hyperchylomicronemia
OMIM mapping confirmed by DO. [SN]. (Human Disease Ontology, DOID_14118)
Genes: LMF1, PLVAP

## ureter stenosis
abnormal narrowing or constriction of the ureter (Mammalian Phenotype Ontology, MP_0003588)
Genes: DLG5, FSTL1, RET

## flattened snout
a snout flattened laterally along the whole length without the appearance of distinctive curvature (Mammalian Phenotype Ontology, MP_0000447)
Genes: CTNNB1, SFN

## fecal incontinence
Involuntary fecal soiling in adults and children who have usually already been toilet trained. (Human Phenotype Ontology, HP_0002607)
Genes: DST

## hemivertebra
Absence of one half of the vertebral body. (Human Phenotype Ontology, HP_0002937)
Genes: LRP6, MEOX1, POFUT1

## osteomyelitis
A bone inflammation disease that results_from infection located_in bone and located_in bone marrow. (Experimental Factor Ontology, EFO_0003102)
Genes: CEBPE, ENPP1, IL1R1, NLRP3, PSTPIP2, SH3BP2

## belly blaze
the appearance of a stripe or zigzag of white fur on the ventrum (Mammalian Phenotype Ontology, MP_0004034)
Genes: KIT

## kinked vibrissae
sharp bends in the stiff hairs that project from the face around the nose of most mammals, and which act as touch receptors (Mammalian Phenotype Ontology, MP_0001278)
Genes: ATP7A, C8orf44-SGK3, CUX1, PRSS8, TGFA

## delayed parturition
the process of labor and delivery in female animals occurs later in gestation than expected or lack of progress in a labor already initiated (Mammalian Phenotype Ontology, MP_0012008)
Genes: CENPB, DSCAM, PTGS1

## intrahepatic cholestasis
Xref MGI. (Human Disease Ontology, DOID_1852)
Genes: ABCB11, ABCB4, ADA, ATXN2, SIK3

## alveolitis
An interstitial lung disease involving inflammation of alveoli and smallest airways (bronchioles) of the lung caused by an allergic reaction to inhaled organic dusts containing microorganisms or proteins, and chemicals. Symptoms include chills, cough, fever, malaise, shortness of breath, loss of appetite and weight loss. (Human Disease Ontology, DOID_841)
Genes: FBN1, HPS1, LYST, SPTA1, WWTR1

## ectopic digits
positional abnormality of a digit (Mammalian Phenotype Ontology, MP_0000568)
Genes: DKK1, EN1, LRP4, TMEM107, WDR19, ZBTB16


Collection: MPO Gene-Phenotype Associations
